SRF (Homo sapiens): relations recorded in curated interaction databases

SRF interacts with ADNP2 (IntAct) [PMID 35016035]; AKT1 (BIND) [PMID 15610731]; ALDH3A1 (IntAct/BioGRID) [PMID 21988832]; APOA1 (BIND) [PMID 15806162]; ARID2 (IntAct) [PMID 35016035]; ARID3B (IntAct) [PMID 35016035]; ATF6 (BioGRID/HPRD) [PMID 9271374]; ATM (BIND) [PMID 15806162]; BANF1 (IntAct) [PMID 35016035]; BARX2 (HPRD) [PMID 11278942]; BCORL1 (IntAct) [PMID 35016035]; BIRC2 (BIND) [PMID 15806162]; BIRC3 (BIND) [PMID 15806162]; CAMK2A (HPRD) [PMID 10753652]; CASP3 (HPRD) [PMID 11387340]; CASP6 (HPRD) [PMID 11387340]; CASP7 (HPRD) [PMID 11387340]; CASP8 (HPRD) [PMID 11387340]; CASP9 (HPRD) [PMID 11387340]; CCND1 (BIND) [PMID 15806162]; CD63 (BioGRID) [PMID 9271374]; CD82 (BIND) [PMID 15806162]; CEBPB (BioGRID/HPRD) [PMID 9032301, 10318842, 11500490]; CIRBP (IntAct/BioGRID) [PMID 21988832]; CPVL (IntAct) [PMID 35016035].
SRF interacts with CREB1 (HPRD) [PMID 9388250]; CREBBP (BioGRID) [PMID 9388250, 12622724]; CRIP1 (BIND) [PMID 15610731]; CRIP2 (HPRD) [PMID 12530967]; CSNK2A1 (BioGRID/HPRD) [PMID 1740119]; CSNK2A2 (IntAct) [PMID 35016035]; CSTF3 (BIND) [PMID 15806162]; CTSD (BIND) [PMID 15806162]; CUX1 (IntAct) [PMID 35016035]; DDB2 (BIND) [PMID 15806162]; DLG2 (BIND) [PMID 15806162]; DLGAP5 (BIND) [PMID 15610731]; EHD1 (BIND) [PMID 15806162]; ELK1 (IntAct/BioGRID/HPRD) [PMID 7540136, 8083237, 9010223, 35016035]; ELK3 (HPRD) [PMID 7540136]; ELK4 (BIND/IntAct/DIP/BioGRID/HPRD) [PMID 7540136, 7854423, 9271374, 11406578, 11846562]; EPC1 (BioGRID) [PMID 19359245]; ERO1A (BIND) [PMID 15610731]; ETV4 (HPRD) [PMID 7796532]; EWSR1 (HPRD) [PMID 8604338]; FGF4 (BIND) [PMID 15806162]; FGFR2 (BioGRID) [PMID 10753652]; FHL1 (BIND/BioGRID/HPRD) [PMID 15610731]; FHL2 (BIND/BioGRID/HPRD) [PMID 15610731]; FHL3 (BIND/HPRD) [PMID 15610731].
SRF interacts with FHL5 (BIND/HPRD) [PMID 15610731]; FLI1 (BIND/BioGRID/HPRD) [PMID 8604338, 10606656, 15806162]; FLRT1 (BIND) [PMID 15806162]; FOS (BIND) [PMID 15610731]; FOSL1 (BIND) [PMID 15806162]; FOXG1 (BioGRID) [PMID 17670796]; FOXK1 (BioGRID) [PMID 17670796]; FOXN3 (BIND) [PMID 15610731]; FOXP4 (IntAct) [PMID 35016035]; GAL (BIND) [PMID 15806162]; GATA4 (BioGRID/HPRD) [PMID 11003651, 11158291]; GATAD2B (IntAct) [PMID 35016035]; GDI2 (BioGRID) [PMID 12530967]; GMEB2 (IntAct) [PMID 35016035]; GPC4 (IntAct) [PMID 35016035]; GSTP1 (BIND) [PMID 15806162]; GTF2F1 (IntAct/DIP/BioGRID) [PMID 7854423, 8106390]; GTF2H1 (BIND) [PMID 15806162]; GTF2I (BioGRID/HPRD) [PMID 9334314, 9584171, 12082086]; HADHA (IntAct) [PMID 35016035]; HADHB (IntAct) [PMID 35016035]; HBB (BIND) [PMID 15806162]; HBE1 (BIND) [PMID 15806162]; HDAC3 (BioGRID) [PMID 17158926]; HDAC4 (BioGRID) [PMID 12663674].
SRF interacts with HIF1A (BIND) [PMID 15610731]; HIVEP1 (IntAct) [PMID 35016035]; HMBOX1 (IntAct) [PMID 35016035]; HMGA1 (HPRD) [PMID 9545312]; HNRNPH1 (BioGRID) [PMID 26760575]; HNRNPL (BioGRID) [PMID 28611215]; HOPX (HPRD) [PMID 12297045]; HSPA4L (IntAct) [PMID 35016035]; IGF2 (BIND) [PMID 15806162]; IGF2-AS (BIND) [PMID 15806162]; KAT5 (BioGRID) [PMID 15591049]; KDM6A (BioGRID) [PMID 22192413]; LIG3 (IntAct) [PMID 35016035]; LMO1 (BIND) [PMID 15806162]; LTB4R2 (BIND) [PMID 15610731]; MAPKAPK2 (HPRD) [PMID 10753652]; MCRS1 (HPRD) [PMID 12397177]; MEN1 (BIND) [PMID 15806162]; MINPP1 (HPRD) [PMID 18497331]; MMP1 (BIND) [PMID 15806162]; MMP14 (BIND) [PMID 15610731]; MRPL23 (BIND) [PMID 15806162]; MRTFA (IntAct/BioGRID) [PMID 12397177, 14565952, 15610731, 17599918, 21965288]; MRTFB (IntAct/BioGRID/HPRD) [PMID 12397177, 14565952]; MYOCD (IntAct/BioGRID/HPRD) [PMID 12397177, 15014501, 17360478, 19342595].
SRF interacts with MYOD1 (IntAct/HPRD) [PMID 8617811]; MYOG (IntAct/BioGRID/HPRD) [PMID 8617811, 10082523]; NCAM1 (BIND) [PMID 15806162]; NCOA1 (BioGRID) [PMID 9786846]; NCOA6 (BioGRID) [PMID 10847592]; NCOR2 (BioGRID) [PMID 10777532]; NFIX (IntAct) [PMID 35016035]; NFKB1 (BioGRID) [PMID 2108863]; NFYA (BIND/BioGRID/HPRD) [PMID 10571058]; NFYC (IntAct) [PMID 35016035]; NKX2-3 (HPRD) [PMID 11457859]; NKX2-5 (HPRD) [PMID 8887666]; NKX3-1 (BioGRID/HPRD) [PMID 10993896]; NPM1 (BioGRID) [PMID 11641790]; NUP98 (BIND) [PMID 15806162]; OGT (HPRD) [PMID 1512232]; ONECUT1 (BIND) [PMID 14988562]; PACSIN2 (IntAct) [PMID 35016035]; PARP1 (IntAct) [PMID 35016035]; PC (BIND) [PMID 15806162]; PCNA (IntAct) [PMID 26030842]; PELI2 (BIND) [PMID 15610731]; PELP1 (BioGRID) [PMID 15456770]; PHC3 (IntAct) [PMID 35016035]; PLEKHB1 (BIND) [PMID 15806162].
SRF interacts with PML (BioGRID/HPRD) [PMID 11641790, 12622724]; PNP (BIND) [PMID 15610731]; POGZ (IntAct) [PMID 35016035]; PPP1R13B (BIND) [PMID 15610731]; PRCP (BIND) [PMID 15806162]; PRKDC (IntAct/BioGRID/HPRD) [PMID 8407951, 35016035]; PRRX1 (HPRD) [PMID 9334314]; PYCARD (HPRD) [PMID 10847592]; PYGM (BIND) [PMID 15806162]; QPCTL (IntAct) [PMID 35016035]; RARA (BioGRID) [PMID 11641790]; RASGRP2 (BIND) [PMID 15806162]; RBL1 (BIND) [PMID 15806162]; RBM15 (BioGRID) [PMID 14565952, 15610731, 17599918, 21965288]; REL (BioGRID) [PMID 8670842]; RELA (BIND/BioGRID/HPRD) [PMID 8670842, 15806162]; RESF1 (IntAct) [PMID 35016035]; RO60 (IntAct) [PMID 35016035]; RPA1 (IntAct) [PMID 35016035]; RPA2 (IntAct) [PMID 35016035]; RPS6KA1 (HPRD) [PMID 10753652]; RRM1 (BIND) [PMID 15806162]; RXRA (BioGRID/HPRD) [PMID 11641790]; RXRG (BioGRID/HPRD) [PMID 11641790]; SAMD1 (IntAct) [PMID 35016035].
SRF interacts with SERPINA1 (BIND) [PMID 15610731]; SF1 (BIND) [PMID 15806162]; SHBG (BioGRID) [PMID 15862967]; SIPA1L1 (BIND) [PMID 15610731]; SIX4 (IntAct) [PMID 35016035]; SIX5 (IntAct) [PMID 35016035]; SLC1A2 (BIND) [PMID 15806162]; SLC3A2 (BIND) [PMID 15806162]; SLC6A5 (BIND) [PMID 15806162]; SMAD7 (BioGRID) [PMID 16690609]; SMARCA4 (BioGRID) [PMID 17599918, 19342595]; SP1 (BioGRID) [PMID 10082523]; SP2 (IntAct) [PMID 35016035]; SPI1 (BIND) [PMID 15806162]; SRC (HPRD) [PMID 9786846]; SRFBP1 (BioGRID/HPRD) [PMID 8083237, 15492011]; SSRP1 (BioGRID/HPRD) [PMID 10336466]; SYT8 (BIND) [PMID 15806162]; TCF3 (HPRD) [PMID 8617811]; TCF7L2 (IntAct) [PMID 35016035]; TCN1 (BIND) [PMID 15806162]; TEAD1 (BioGRID/HPRD) [PMID 11136726, 12061776]; TEDC1 (BIND) [PMID 15610731]; TFAM (IntAct) [PMID 35016035]; TFCP2 (IntAct) [PMID 35016035].
SRF interacts with TMEM41B (BIND) [PMID 15806162]; TMPO (IntAct) [PMID 35016035]; TRAF3 (BIND) [PMID 15610731]; TRIM5 (BIND) [PMID 15806162]; TRIM6 (BIND) [PMID 15806162]; TRIM63 (BioGRID) [PMID 15802564]; TRIP4 (BioGRID) [PMID 12077347]; TRPS1 (IntAct) [PMID 35016035]; TSPAN32 (BIND) [PMID 15806162]; TTF2 (IntAct) [PMID 35016035]; UBE2I (BioGRID) [PMID 12788062]; UBP1 (IntAct) [PMID 35016035]; UVRAG (BIND) [PMID 15806162]; VRK3 (IntAct) [PMID 35016035]; WDHD1 (BIND) [PMID 15610731]; WEE1 (BIND) [PMID 15806162]; XRCC1 (IntAct) [PMID 35016035]; ZEB1 (IntAct) [PMID 35016035]; ZHX2 (IntAct) [PMID 35016035]; ZHX3 (IntAct) [PMID 35016035]; ZIC3 (BioGRID) [PMID 17468179]; ZNF219 (BIND) [PMID 15610731]; ZNF292 (IntAct) [PMID 35016035]; ZNF518A (IntAct) [PMID 35016035]; ZPR1 (BIND) [PMID 15806162].
SRF is in a complex with ELK1 (CORUM) [PMID 7540136]; ELK3 (CORUM) [PMID 7540136]; ELK4 (CORUM) [PMID 7540136, 9010223]; GATA4 (CORUM) [PMID 15367672]; MYOCD (CORUM) [PMID 15367672].